Eicosanoids
Homo sapiens, Harmonizome dataset Reactome Pathways 2014

Link: http://www.reactome.org/PathwayBrowser/#/R-HSA-211979
Set type: pathway

Genes (12):
- CYP4B1 (cytochrome P450 family 4 subfamily B member 1)
- CYP4A11 (cytochrome P450 family 4 subfamily A member 11)
- CYP4A22 (cytochrome P450 family 4 subfamily A member 22)
- CYP8B1 (cytochrome P450 family 8 subfamily B member 1)
- CYP4F11 (cytochrome P450 family 4 subfamily F member 11)
- CYP4F3 (cytochrome P450 family 4 subfamily F member 3)
- CYP4F12 (cytochrome P450 family 4 subfamily F member 12)
- CYP4F2 (cytochrome P450 family 4 subfamily F member 2)
- PTGIS (prostaglandin I2 synthase)
- CYP4F22 (cytochrome P450 family 4 subfamily F member 22)
- TBXAS1 (thromboxane A synthase 1)
- CYP4F8 (cytochrome P450 family 4 subfamily F member 8)
